Gangliosidoses, Gm2
Homo sapiens, Harmonizome dataset DisGeNET Gene-Disease Associations

Link: https://www.disgenet.org/browser/0/1/0/C0268274
Set type: disease
Association: gene-disease associations curated from genetic association studies
Measurement: genetic association by data aggregation from genome-wide association and other genetic association studies

Genes (18):
CLN3, GLB1, GM2A, HEXA, HEXB, HEXD, HHEX, IGFALS, OGA, SMN1, SMN2, SNRPN, SNURF, SOD1, STMN1, SYN1, TPP1, UGT8
